Organism: Rattus norvegicus
Source: Gene Ontology annotations
Aspect: biological process
Evidence codes: IDA direct assay; IMP mutant phenotype

Genes annotated directly (2):
- Hap1 (huntingtin-associated protein 1): involved in, IMP PMID:19996106; IDA PMID:21357693
- Shh (sonic hedgehog signaling molecule): involved in, IMP PMID:23237228

GO term: positive regulation of neurotrophin production
Any process that activates or increases the frequency, rate, or extent of production of a neurotrophin.
Identifier: GO:0032901
Synonyms: up regulation of neurotrophin production; up-regulation of neurotrophin production; upregulation of neurotrophin production
Parent terms: is a regulation of neurotrophin production; is a positive regulation of multicellular organismal process
Regulates: positively regulates neurotrophin production
